Organism: Homo sapiens
Source: ChEA3 tissue library, upper GI
Content: genes co-expressed with the factor in samples of this tissue

Co-expressed genes (300):
WFDC6, YTHDF1P1, SLC6A7, CEACAM16, AC024060.1, FAM47A, BCRP8, RP5-998G20.1, TMEM72, GAL3ST2, RP11-47A17.2, ZNF965P, RP11-434H6.2, SRD5A3P1, SDHDP2, RBMXL3, RP11-578F21.6, URAD, FOXE3, NXPE1, AC096649.1, AC104073.1, SPMAP2L, H3-4, MUC2,
RXFP4, RP11-241M13.2, KB-1247B1.1, RP11-382N13.3, NXPE4, RP11-349G13.3, ELOA2, DUSP8P2, RP11-697N18.2, CHCHD4P4, RP11-148O7.2, HIRAP1, ALG1L8P, KIR3DS1, FKBP1AP2, GSG1L, AC017028.1, CTC-344H19.6, PRB1, CCDC92B, KCNA6, GPT, PCDH8P1, RPS3P2, AC092384.1,
RP11-328P23.3, RP11-440E5.1, CHAT, NEU4, RP11-77K12.1, RP11-7G12.2, UGT1A13P, RP11-15J10.9, AGGF1P6, PVRIG2P, AC005838.2, AC129492.1, CDC42EP3P1, AC018867.1, CTB-25J19.1, RP11-212F11.1, RP11-43P8.2, RP5-1061H20.3, MYL6BP1, SLC32A1, TRBV29OR9-2, DDI1, RP11-172C16.5, RP11-613E4.4, RP11-62C3.10,
PCK1, WNK2, GRIN1, RP11-451H23.1, YR211F11.2, ATOH1, RP11-95J11.1, DISP2, ITIH3, SOWAHA, MTCO3P9, RP11-560G2.2, CDX1, REPS2, TMEM238, GP9, ACTL7A, CDX2, SP8, FOXD2, NRSN1, ANGPTL8, ZNF511-PRAP1, RP11-407N17.2, HAND1,
DGKZP1, SPACA4, DGKQ, DADB-127H9.10, OAZ2, KCNJ9, RP4-659I19.1, KLK15, FCGBP, CTD-3222D19.2, H2AZP6, PROB1, AIFM3, RETNLB, CA7, RP11-343B22.2, HOXA11, HTATSF1P2, STUM, RP11-255H23.5, RP11-141C7.3, ARHGEF10L, OMP, PPP2R2DP1, CTAGE14P,
AMN, RP11-795J1.2, CES3, SBF1P1, RP11-346C16.2, RP11-823P9.3, MYO7B, RP4-800G7.3, MS4A12, KRT19P6, TYRO3P, RP11-172C16.4, RP11-641C17.1, C17orf100, LA16C-360H6.2, PHGR1, DUX4L9, CDHR1, PTGDR, AJM1, OR2A13P, LEFTY1, LGALS4, MYO1D, EIF4HP2,
RP11-379I19.2, C9orf50, CDSN, RPL35AP30, SLC25A6P3, RP11-678G14.5, CTD-2266L18.1, UGT1A9, GULOP, NPY4R, RP11-12J10.3, AGGF1P2, GUSBP8, TRAJ33, ZFHX3, CC2D1A, TUBAL3, PRELID1P3, RNF113B, ANKRD30BL, UBE2FP1, KCNV2, ABR, RP11-1007J8.1, ACSS2,
BICDL2, BUB1P1, CCDC87, ABCG8, RP11-169D4.4, NRARP, SKOR2, RP11-807H22.6, USP35, TRPM4, RAB19, LLGL2, AC114812.5, RP11-780M14.1, EPPK1, RP11-178C3.8, LETM1P2, NXPE2, CCNJP2, SNRNP70, MYH14, HOXC12, PADI2, NEURL1, TPM3P7,
HSD11B2, RP11-497H16.5, ENTREP2, CAPN15, RP11-424M22.1, TFAP2E, ARL2BPP7, RP11-357K9.2, KRT18P18, NOTCH1, IL17RE, RP4-775C13.2, RP11-354B3.1, RP11-443P15.2, SPIRE2, THEM6, SH3GL1P2, MPST, RP11-314N13.10, MYO9B, ANO7, ATF4P3, CTD-2547E10.3, LDHD, HMGA1P2,
AC009299.5, GAPDHP27, RP11-110J1.2, AC133644.3, CTD-2012J19.1, WFDC13, SATB2, GNG10P1, ATP2A3, RP11-476C8.2, ZZEF1, KIFC2, RAET1M, RP11-80H5.5, RP11-208G20.3, DTX2P1, PCNAP1, AC024937.4, BEST2, LLNLR-276E7.1, VPS51, UCP1, BAIAP2L2, RP11-525G12.1, MAB21L2,
RP11-49C9.2, SLC34A3, RP11-666F17.2, LRRC26, AC003005.4, HNRNPUL2-BSCL2, CLDN3, RP11-131O15.2, POLR2KP2, RP11-181D18.4, ENTPD8, ITPKA, RABL6, QTRT1P1, FBXL8, TNRC18, ZNRF2, NHERF4, HR, RP11-125O5.2, RP11-429O2.1, ZBTB7A, REXO1, AC013410.2, RP11-5A19.5,
RP11-232A1.2, AC019206.1, GPR75-ASB3, XXBAC-B476C20.11, SCOCP1, BTF3P12, RPEP3, CTC-398G3.6, MICAL3, CROCC, PKD1P1, KLK3, EFNA2, CEP170B, MTCO1P4, SACK1E, PRSS38, MUC4, NR5A2, FOXF2, GAK, IL17F, LONRF3, TRIM15, SDHAP1

Transcription factor: ZIC3 (Zic family zinc finger 3)
